# embryonic/larval dorsal tracheal branch

Organism: Drosophila melanogaster
Source: FlyBase phenotype annotations (phenotypic class, or the anatomical structure affected)

Embryonic/larval trachea that branches dorsally from the dorsal trunk. It tracheates the dorsal epidermis and dorsal vessel. Each dorsal branch connects to the contralateral branch of the same tracheal metamere via the dorsal anastomosis.

Genes whose perturbation gives this phenotype (29):
- arm (armadillo): arm<2> PMID:11003840
- crp (cropped): crp<k10415> PMID:25888431
- Delta (delta): Delta<6B> PMID:10498681
- dpy (dumpy): dpy<olvR> (embryonic stage) PMID:37872795; dpy<olvR> PMID:12973360
- gammaCOP (Coat Protein (coatomer) gamma): γCOP<10> PMID:18802472
- hh (hedgehog): hh<8> PMID:11290298
- Hs2st (Heparan sulfate 2-O-sulfotransferase): Hs2st<d267> PMID:16966419
- jing (jing): jing<3> (embryonic stage 15) PMID:21061018; jing<3> (embryonic stage 13) PMID:21061018
- Mad (Mothers against dpp): Mad<12> PMID:10495279; Mad<B1> PMID:10495279
- mbo (members only): mbo<unspecified> PMID:10921908
- Mipp1 (Multiple inositol polyphosphate phosphatase 1): Mipp1<KO> PMID:26628373
- mir-14 (mir-14 stem loop): mir-14<Δ1> (third instar larval stage) PMID:24931604
- Mmp1 (Matrix metalloproteinase 1): Mmp1<Q112stop> (third instar larval stage) PMID:19196956; Mmp1<W439stop> (third instar larval stage) PMID:19196956; Mmp1<2> (third instar larval stage) PMID:19196956; 1 more
- N (Notch): N<l1N-ts1> PMID:10498681; N<l1N-ts1> PMID:10495279; N<l1N-ts1> (heat sensitive) PMID:16760977
- pio (piopio): pio<17C> (embryonic stage) PMID:37872795; pio<2R-16> PMID:12973360; pio<5M> (embryonic stage) PMID:37872795
- put (punt): put<135> PMID:9409686; put<135> PMID:24973580
- pyd (polychaetoid): pyd<B12> PMID:21508316
- rib (ribbon): rib<1> PMID:11532922
- salm (spalt major): salm<unspecified> PMID:12376110
- Sdc (Syndecan): Sdc<23> (third instar larval stage) PMID:21836636; Sdc<2639> (third instar larval stage) PMID:21836636
- sog (short gastrulation): sog<YH02> PMID:9409686; sog<YP01> PMID:9409686
- sr (stripe): sr<G11> PMID:12453464
- Src42A (Src oncogene at 42A): Src42A<F80> (embryonic stage) PMID:22446736; Src42A<myri> (embryonic stage) PMID:18305002
- stumps (stumps): stumps<ems7> PMID:15834142
- sty (sprouty): sty<G5> PMID:7789267; sty<Δ5> PMID:9458049; sty<F7> PMID:7789267; 5 more
- tkv (thickveins): tkv<8> PMID:9409686; tkv<8> PMID:10079360; tkv<7> PMID:10495279
- ttk (tramtrack): ttk<D2-50> PMID:17881489
- twi (twist): twi<1> PMID:11076678
- wg (wingless): wg<l-12> (heat sensitive) PMID:11003840; wg<l-12> (heat sensitive) PMID:11003842; wg<l-17> PMID:11003840

Further genes annotated to more specific terms (3):
esg loose-caboose Sec5

Identifier: FBbt:00000265
Synonyms: dorsal trachea; inner segmental trachea; larval dorsal branch; small dorsal commissure
Parent terms: is a embryonic/larval tracheal section; is a primary tracheal branch
Child terms with annotated genes: embryonic/larval dorsal tracheal branch 1 (4); embryonic/larval dorsal tracheal branch 2 (3); embryonic/larval dorsal tracheal branch 3 (3); embryonic/larval dorsal tracheal branch 4 (3); embryonic/larval dorsal tracheal branch 5 (3); embryonic/larval dorsal tracheal branch 6 (2); embryonic/larval dorsal tracheal branch 7 (3); embryonic/larval dorsal tracheal branch 8 (2); embryonic/larval dorsal tracheal branch 9 (2); embryonic/larval dorsal tracheal branch 10 (4)
